# GGGGAAC

Organism: Mus musculus
Source: miEAA, miRBase Seed family mature

microRNAs (1):
- mmu-miR-3572-5p
